FOLR1
Homo sapiens, miEAA, miRTarBase mature

microRNAs (69):
- hsa-miR-1-3p
- hsa-miR-1207-5p
- hsa-miR-1231
- hsa-miR-1273h-5p
- hsa-miR-134-3p
- hsa-miR-147b-3p
- hsa-miR-185-3p
- hsa-miR-299-5p
- hsa-miR-29b-1-5p
- hsa-miR-30b-3p
- hsa-miR-30c-1-3p
- hsa-miR-30c-2-3p
- hsa-miR-3151-5p
- hsa-miR-3167
- hsa-miR-3180-5p
- hsa-miR-3689a-3p
- hsa-miR-3689b-3p
- hsa-miR-3689c
- hsa-miR-375-3p
- hsa-miR-3914
- hsa-miR-3973
- hsa-miR-4257
- hsa-miR-4259
- hsa-miR-4272
- hsa-miR-4283
- hsa-miR-4300
- hsa-miR-4425
- hsa-miR-4436b-3p
- hsa-miR-4447
- hsa-miR-4472
- hsa-miR-4489
- hsa-miR-4632-5p
- hsa-miR-4643
- hsa-miR-4656
- hsa-miR-4687-3p
- hsa-miR-4715-5p
- hsa-miR-4746-3p
- hsa-miR-4747-3p
- hsa-miR-4763-3p
- hsa-miR-4796-3p
- hsa-miR-491-5p
- hsa-miR-5008-5p
- hsa-miR-520g-3p
- hsa-miR-520h
- hsa-miR-5591-5p
- hsa-miR-591
- hsa-miR-6081
- hsa-miR-6090
- hsa-miR-6165
- hsa-miR-642a-3p
- hsa-miR-642b-3p
- hsa-miR-6721-5p
- hsa-miR-6726-5p
- hsa-miR-6735-5p
- hsa-miR-6742-5p
- hsa-miR-6779-5p
- hsa-miR-6780a-5p
- hsa-miR-6788-5p
- hsa-miR-6796-5p
- hsa-miR-6827-5p
- hsa-miR-6847-5p
- hsa-miR-6879-5p
- hsa-miR-7153-3p
- hsa-miR-7843-5p
- hsa-miR-7974
- hsa-miR-873-5p
- hsa-miR-876-5p
- hsa-miR-887-5p
- hsa-miR-920
